Disease: cerebrooculofacioskeletal syndrome 2
Species: Homo sapiens
Database: Rat Genome Database disease ontology annotations
Description: A cerebrooculofacioskeletal syndrome that has material basis in compound heterozygous mutation in the DNA repair gene XPD (ERCC2) on chromosome 19q13.
Identifier: DOID:0080912
Synonyms: COFS2
Parent terms: is a cerebrooculofacioskeletal syndrome; is a arthrogryposis multiplex congenita; is a intellectual disability; is a cataract; is a Craniofacial Abnormalities
Evidence codes: EXP inferred from experiment; IAGP association of genotype and phenotype

Genes annotated directly (1):
- ERCC2 (ERCC excision repair 2, TFIIH core complex helicase subunit): EXP from CTD; IAGP from OMIM; IAGP from ClinVar PMID:10447254; 17 more
